# GOBP_SINOATRIAL_NODE_DEVELOPMENT

Organism: Mus musculus
Source: MSigDB 2026.2.Mm, GO biological process

sinoatrial node development

Members (9):
Gata6, Isl1, Mesp1, Popdc1, Popdc2, Shox2, Tbx18, Tbx3, Tbx5

Exact source: GO:0003163
